# SLK (STE20 like kinase)

Organism: Homo sapiens
Source: KEA3, ARCHS4.coexp library
Content: genes co-expressed with the kinase across public RNA-seq samples

Co-expressed genes (300):
A2ML1, ABCA12, ACTR2, ADAM9, AFF1, AFF4, AGFG1, AHCTF1, AHNAK, AHNAK2, AHR, AKAP11, ALCAM, ALS2CL, AMOTL1, ANKRD17, ANLN, ANO6, ARFGEF1, ARFGEF2, ARHGAP32, ARHGAP35, ARHGAP5, ARHGEF12, ASCC3,
ASPH, ASXL2, ATL3, ATP11B, ATP13A3, ATP2A2, ATP2B4, ATP8B1, B4GALT5, BAZ1B, BIRC6, BLTP1, BLTP2, BMAL2, BOD1L1, BPNT2, BRWD3, BTBD1, CAB39, CAMSAP2, CANX, CAPN2, CAST, CCDC6, CD2AP,
CDC42BPB, CDC50A, CDK12, CEP350, CEP55, CKAP5, CLCA2, CLIP1, CLTC, CNOT1, CNOT12, COL17A1, CPD, CRYBG1, CRYBG3, CSTA, CTNNA1, CTNND1, DDX17, DDX21, DICER1, DLG1, DMXL1, DNAJC13, DOCK1,
DOCK9, DSC2, DSC3, DSG1, DSG2, DSG3, DSP, DST, DYNC1H1, ECPAS, EEA1, EFR3A, EHF, EIF3A, EIF4B, EIF4G1, ELK4, EMP1, ERBIN, ESYT2, ETF1, EVPL, EXOC6B, FAM120A, FAM199X,
FAM20B, FAT1, FEM1B, FERMT1, FLNB, FNDC3B, FOSL2, FZD6, GALNT1, GALNT3, GJB2, GJB3, GNG12, GOLGA4, GOLGB1, GPD2, GSK3B, HDLBP, HECTD1, HIPK3, HNRNPU, HUWE1, ICE1, IDE, IFFO2,
IGF2R, IL6ST, IPO7, IQGAP1, IRF6, ITGA2, ITGA6, ITGAV, ITGB1, ITPR3, ITPRID2, ITPRIPL2, KCTD9, KDM5C, KIAA1217, KIAA1671, KIF13A, KIF5B, KLF5, KPNA4, KPNB1, KRT6A, KTN1, LAMC1, LIMA1,
LMAN1, LMO7, LNPEP, LPGAT1, LRBA, LRPPRC, MACF1, MAN1A2, MAP3K2, MBD2, MBNL2, MED13, MED13L, MIB1, MPRIP, MPZL2, MTPN, MYH9, MYO1B, MYO1E, MYO5B, MYO5C, MYOF, NCKAP1, NEK7,
NET1, NFAT5, NFE2L1, NIBAN2, NIN, NIPBL, NOTCH2, NRSN1, NSD1, NUFIP2, OPA1, OSBPL8, OTUD4, OXSR1, PALM2AKAP2, PANK3, PARD3, PCM1, PDS5A, PERP, PHF3, PHLDB2, PICALM, PIK3C2A, PKN2,
PKP3, PLCG2, POF1B, PPL, PPP4R1, PPP4R2, PPTC7, PRKDC, PSME4, PTAR1, PTBP3, PTPN11, PTPN13, PTPRK, PURB, RAD23B, RANBP2, RB1CC1, RCOR1, RNF169, ROCK1, ROCK2, RYK, SACK1B, SCAF8,
SCEL, SEMA3C, SEPTIN10, SERPINB13, SERPINB5, SETD7, SETX, SGMS2, SH3D19, SH3PXD2A, SLC30A1, SLC38A2, SLMAP, SMAD3, SMG1, SMURF1, SOS2, SP1, SPINK5, SPTBN1, STAG1, STRN, STT3B, STXBP5, SUPT6H,
TANC1, TAOK1, TASOR2, TCF20, TEAD1, TJP1, TJP2, TM9SF3, TMEM131, TMOD3, TNKS2, TNPO1, TP63, TPR, TRIM29, TRIO, TRIP12, TWF1, UBE2H, UBE3C, UBQLN1, UBR3, UBR4, UBR5, UGGT1,
UHMK1, URI1, USO1, USP12, USP24, USP34, USP53, UTRN, VPS13A, VPS13C, VPS13D, VWA8, WAPL, WASL, WDFY3, WDR26, WNK1, YES1, ZC3H11A, ZDHHC20, ZDHHC5, ZFP91, ZFYVE9, ZMYND11, ZNF664
